Organism: Homo sapiens
Source: Probes & Drugs

Targets (5):
- SCN1A (sodium voltage-gated channel alpha subunit 1): inhibitor; biochemical pActivity 7.35; cellular pActivity 7.35
- SCN2A (sodium voltage-gated channel alpha subunit 2): inhibitor; biochemical pActivity 8.15; cellular pActivity 8.15
- SCN5A (sodium voltage-gated channel alpha subunit 5): inhibitor; biochemical pActivity 6.96; cellular pActivity 6.96
- SCN8A (sodium voltage-gated channel alpha subunit 8): inhibitor; biochemical pActivity 7.04; cellular pActivity 7.04
- SCN9A (sodium voltage-gated channel alpha subunit 9): binding agent, inhibitor; biochemical pActivity 8.26; cellular pActivity 8.34

Compound: GNE-131
